GO term: ATP generation from poly-ADP-D-ribose
Species: Xenopus tropicalis
Database: Gene Ontology annotations
Description: The process of generating ATP in the nucleus from poly-ADP-D-ribose. Nuclear ATP generation is required for extensive chromatin remodeling events that are energy-consuming.
Identifier: GO:1990966
Parent terms: is a macromolecule metabolic process; is a ATP metabolic process
Aspect: biological process
Evidence codes: IBA biological aspect of ancestor

Genes annotated directly (1):
- parg (poly(ADP-ribose) glycohydrolase): involved in, IBA
